TBC1D3H (Homo sapiens): relations recorded in curated interaction databases

TBC1D3H interacts with SDCBP (IntAct) [PMID 26787460].